microRNA set: Utp23
Species: Mus musculus
Database: miEAA, miRTarBase mature

microRNAs (19):
- mmu-miR-3073a-5p
- mmu-miR-470-5p
- mmu-miR-350-3p
- mmu-miR-370-3p
- mmu-miR-1195
- mmu-miR-691
- mmu-miR-125b-2-3p
- mmu-miR-186-5p
- mmu-miR-686
- mmu-miR-433-3p
- mmu-miR-802-5p
- mmu-miR-3079-3p
- mmu-miR-9-5p
- mmu-miR-1930-5p
- mmu-miR-3089-5p
- mmu-miR-337-3p
- mmu-miR-1950
- mmu-miR-448-5p
- mmu-miR-145a-5p
